# 3'-nucleotidase activity

Organism: Macaca mulatta
Source: Gene Ontology annotations
Aspect: molecular function
Evidence codes: IBA biological aspect of ancestor; IEA electronic annotation

Catalysis of the reaction: a 3'-ribonucleotide + H2O = a ribonucleoside + phosphate.

Genes annotated directly (3):
- BPNT2 (3'(2'), 5'-bisphosphate nucleotidase 2): enables, IBA; IEA
- NT5C (5', 3'-nucleotidase, cytosolic): enables, IEA
- NT5M (5',3'-nucleotidase, mitochondrial): enables, IEA

Identifier: GO:0008254
Synonyms: 3' nucleotidase activity
Parent terms: is a nucleotidase activity
